microRNA set: TLK1
Species: Homo sapiens
Database: miEAA, NPInter mature

microRNAs (78):
hsa-miR-23b-3p, hsa-miR-595, hsa-miR-15a-3p, hsa-miR-4291, hsa-miR-4277, hsa-miR-524-3p, hsa-miR-300, hsa-miR-646, hsa-miR-503-5p, hsa-miR-338-3p, hsa-miR-9-3p, hsa-miR-15b-3p, hsa-miR-515-3p, hsa-miR-548l, hsa-miR-490-3p, hsa-miR-130a-3p, hsa-miR-500a-3p, hsa-miR-497-3p, hsa-miR-890, hsa-miR-582-3p, hsa-miR-3183, hsa-miR-548x-3p, hsa-miR-569, hsa-miR-195-3p, hsa-miR-4288,
hsa-miR-6766-3p, hsa-miR-6838-5p, hsa-miR-632, hsa-miR-616-3p, hsa-miR-181b-5p, hsa-miR-302c-3p, hsa-miR-33b-3p, hsa-miR-4326, hsa-miR-23c, hsa-miR-216a-3p, hsa-miR-424-3p, hsa-miR-29a-3p, hsa-miR-211-5p, hsa-miR-28-3p, hsa-miR-4287, hsa-miR-519e-3p, hsa-miR-4782-3p, hsa-miR-219a-1-3p, hsa-miR-1238-3p, hsa-miR-943, hsa-miR-204-5p, hsa-miR-18a-3p, hsa-miR-374b-3p, hsa-miR-194-5p, hsa-miR-664a-3p,
hsa-miR-2116-3p, hsa-miR-4275, hsa-miR-648, hsa-miR-181d-5p, hsa-miR-1909-3p, hsa-miR-429, hsa-miR-18b-3p, hsa-miR-2053, hsa-miR-379-3p, hsa-miR-611, hsa-miR-1243, hsa-miR-767-3p, hsa-miR-205-3p, hsa-miR-4282, hsa-miR-922, hsa-miR-29b-2-5p, hsa-miR-889-3p, hsa-miR-642a-5p, hsa-miR-23a-3p, hsa-miR-3131, hsa-miR-516a-3p, hsa-miR-381-3p, hsa-miR-16-1-3p, hsa-miR-136-3p, hsa-miR-656-3p,
hsa-miR-373-3p, hsa-miR-548p, hsa-miR-410-3p
